Gene list: progressive bulbar palsy
Species: Homo sapiens
Database: Harmonizome dataset DISEASES Text-mining Gene-Disease Association Evidence Scores
Set type: disease
Association: gene-disease associations from automated text-mining of biomedical literature
Measurement: association by text-mining

Genes (25):
SLC52A3 SLC52A1 MUSK REEP1 CST7 UBQLN2 HMBS CPN1 GPR162 BCS1L NPC2 CLEC3A CLEC2B SOD2 TRH CLEC10A NPC1 GSN FOLH1 TARDBP ATXN3 ALB GBA1 CST3 B3GAT1
